GO term: egg coat formation
Species: Mus musculus
Database: Gene Ontology annotations
Description: Construction of an egg coat, a specialized extracellular matrix that surrounds the ovum of animals. The egg coat provides structural support and can play an essential role in oogenesis, fertilization and early development.
Identifier: GO:0035803
Parent terms: is a cellular process involved in reproduction in multicellular organism; part of oogenesis
Child terms with annotated genes: vitelline membrane formation (1)
Aspect: biological process
Evidence codes: IBA biological aspect of ancestor; IMP mutant phenotype

Genes annotated directly (1):
- Zp3 (zona pellucida glycoprotein 3): involved in, IMP PMID:14645511; IMP PMID:18420282; IBA

Further genes annotated to more specific terms (1):
Ihh
